# Long Chain Acyl-CoA Dehydrogenase Deficiency (LCAD)

Organism: Homo sapiens
Source: PathWhiz, Enrichment Map gene sets

Genes (14):
- HADHB (hydroxyacyl-CoA dehydrogenase trifunctional multienzyme complex subunit beta)
- ACADSB (acyl-CoA dehydrogenase short/branched chain)
- ECHS1 (enoyl-CoA hydratase, short chain 1)
- ACADVL (acyl-CoA dehydrogenase very long chain)
- ACSL1 (acyl-CoA synthetase long chain family member 1)
- ACADM (acyl-CoA dehydrogenase medium chain)
- CPT1A (carnitine palmitoyltransferase 1A)
- HADHA (hydroxyacyl-CoA dehydrogenase trifunctional multienzyme complex subunit alpha)
- CPT2 (carnitine palmitoyltransferase 2)
- GCDH (glutaryl-CoA dehydrogenase)
- ACADS (acyl-CoA dehydrogenase short chain)
- ACAT1 (acetyl-CoA acetyltransferase 1)
- ACAA2 (acetyl-CoA acyltransferase 2)
- ACADL (acyl-CoA dehydrogenase long chain)

Identifier: PW000515
